Organism: Mus musculus
Source: Gene Ontology annotations
Aspect: biological process
Evidence codes: IMP mutant phenotype; ISO sequence orthology

Genes annotated directly (2):
- Stra6 (stimulated by retinoic acid gene 6): involved in, ISO
- Ski (ski proto-oncogene): acts upstream of or within, IMP PMID:11731796

GO term: nose morphogenesis
The process in which the anatomical structures of the nose are generated and organized. The nose is the specialized structure of the face that serves as the organ of the sense of smell and as part of the respiratory system. Includes the nasi externus (external nose) and cavitas nasi (nasal cavity).
Identifier: GO:0043585
Synonyms: nasus morphogenesis
Parent terms: is a sensory organ morphogenesis; part of nose development
